Organism: Homo sapiens
Source: DSigDB
Evidence: text mining of abstracts

Genes named with it (5):
- BRD2 (bromodomain containing 2): PMID 24581583, 20637457, 21329727, 23394779, 23875164, 21485733
- CDT1 (chromatin licensing and DNA replication factor 1): PMID 21926922, 20009083, 24658054, 22693566, 21332841, 22593489
- GNRH1 (gonadotropin releasing hormone 1): PMID 20859992, 23839655, 19706309, 23280565, 21796649, 20945403
- SCN5A (sodium voltage-gated channel alpha subunit 5): PMID 19339001, 19171336, 23875164, 22212313, 22422777, 22252084
- SIL1 (SIL1 nucleotide exchange factor): PMID 23279542, 24695464, 22901846, 21106905, 24658054, 21204607

Compound: Cetrorelix
